Disease: intellectual developmental disorder with short stature and behavioral abnormalities
Species: Homo sapiens
Database: Alliance of Genome Resources disease annotations
Description: A syndrome characterized by intellectual disability, global developmental delay, short stature, aphasia, and hypotonia that has material basis in homozygous or compound heterozygous mutation in the IQSEC1 gene on chromosome 3p25.2-p25.1.
Identifier: DOID:0111674
Synonyms: IDDSSBA
Parent terms: is a autosomal recessive disease; is a intellectual disability; is a syndrome; is a Dwarfism
Evidence codes: IAGP association of genotype and phenotype; IEA electronic annotation

Associated genes (3):
- IQSEC3 (IQ motif and Sec7 domain ArfGEF 3): implicated via orthology, IEA based on Iqsec (Dme)
- IQSEC2 (IQ motif and Sec7 domain ArfGEF 2): implicated via orthology, IEA based on Iqsec (Dme)
- IQSEC1 (IQ motif and Sec7 domain ArfGEF 1): implicated, IAGP | implicated via orthology, IEA based on Iqsec (Dme)
